fertilization envelope
Homo sapiens, Harmonizome dataset COMPARTMENTS Text-mining Protein Localization Evidence Scores

A structure that lies outside the plasma membrane and surrounds the egg. The fertilization envelope forms from the vitelline membrane after fertilization as a result of cortical granule release. (Gene Ontology, GO_0060387)

Set type: cellular component
Association: protein-cellular component associations from automated text-mining of biomedical literature
Measurement: association by text-mining

Genes (24):
FES ZP3 KLK11 HACD3 PLVAP CTRL HLA-DQB1 CTSZ NADK TNFRSF11A LPO MANBA PER1 LDLR DECR1 ZP2 HAND2 PER2 HPX TGM1 PDPN CAT MSH6 MPO
